Organism: Homo sapiens
Source: Alliance of Genome Resources disease annotations
Evidence codes: IAGP association of genotype and phenotype

Associated genes (1):
- AMMECR1 (AMMECR nuclear protein 1): implicated, IAGP

Disease: midface hypoplasia, hearing impairment, elliptocytosis, and nephrocalcinosis
A syndrome characterized by midface hypoplasia, hearing impairment, elliptocytosis, and nephrocalcinosis that has material basis in hemizygous mutation in the AMMECR1 gene on chromosome Xq23.
Identifier: DOID:0111859
Synonyms: AMMECR1-RELATED CONDITION; MFHIEN
Parent terms: is a X-linked recessive disease; is a nephrocalcinosis; is a syndrome; is a hereditary elliptocytosis; is a Hearing Loss; is a Craniofacial Abnormalities
